# 4-cell embryo Ce

Organism: Caenorhabditis briggsae
Source: WormBase development annotations

20-40min after first cleavage at 20 Centigrade.  Contains 4 cells.

Genes expressed at this stage (1):
- Cbr-ges-1 (Protein CBR-GES-1): WBPaper00004994

Identifier: WBls:0000008
Parent terms: is a occurrent; is a C. elegans life stage occurring during blastula embryo; part of blastula embryo Ce
